STAT4 (signal transducer and activator of transcription 4) (part 1 of 2)
Homo sapiens, UniBind robust binding sites

Method: ChIP-seq peaks with a well-placed motif match, within 1000 bases of a transcription start site; from most of the collection's experiments

Genes with a site, most supported first (3449):
PLEKHN1, LINC01342, CDK11B, FO704657.1, CDK11A, ENSG00000227775, SKI, TNFRSF14, ENSG00000238164, MEGF6, WRAP73, KCNAB2, ACOT7, AL031848.2, CAMTA1, ENSG00000237436, LOC124900452, ENSG00000270282, ENO1, ENO1-AS1, CA6, LINC02606, CTNNBIP1, UBE4B, CENPS,
CENPS-CORT, AL139424.1, PEX14, FBXO6, AGTRAP, CLCN6, MTHFR, MIIP, DNAJC16, ENSG00000235084, ENSG00000237301, ENSG00000291077, SDHB, AL137127.1, UBXN10, HP1BP3, EIF4G3, ECE1, ENSG00000231978, LUZP1, ENSG00000289014, HNRNPR, ID3, SRRM1, RUNX3,
SYF2, AL031432.4, RSRP1, AL031432.3, AUNIP, AL033528.2, UBXN11, RPS6KA1, ENSG00000289452, PIGV, GPATCH3, TMEM222, MAP3K6, ENSG00000231207, FGR, PPP1R8, ENSG00000286433, PHACTR4, RCC1, SNHG3, TRNAU1AP, TAF12, AL360012.1, RNU11, YTHDF2,
ENSG00000289291, EPB41, SRSF4, AL354919.2, KHDRBS1, TXLNA, MTMR9LP, ENSG00000290045, S100PBP, YARS1, ZMYM1, THRAP3, UTP11, RRAGC, MACF1, CAP1, ZFP69B, ZFP69B-DT, CITED4, HIVEP3, RIMKLA, YBX1, MED8, SZT2, HYI,
HYI-AS1, KDM4A, ENSG00000284989, TMEM53, ARMH1, RNU5F-1, KIF2C, PLK3, BTBD19, MOB3C, EPS15, EPS15-AS1, NRDC, ENSG00000224680, CPT2, NDC1, YIPF1, TCEANC2, TMEM59, MIR4781, ENSG00000225632, PARS2, LOC101926907, ENSG00000290013, NFIA,
TM2D1, KANK4, ROR1, CACHD1, LINC01359, LEPR, LEPROT, DNAI4, MIER1, ENSG00000289394, ANKRD13C, ANKRD13C-DT, LRRIQ3, FPGT, FPGT-TNNI3K, PRKACB, ENSG00000249237, SH3GLB1, CLCA4-AS1, HS2ST1, SELENOF, LMO4, PKN2, PKN2-AS1, GBP4,
AC099063.4, AC099063.1, LRRC8C, LRRC8C-DT, ENSG00000271949, ZNF326, ENSG00000228175, HFM1, TGFBR3, DNTTIP2, GCLM, SLC44A3, SLC44A3-AS1, AGL, SLC71A1, ENSG00000288826, TRMT13, SASS6, DBT, ENSG00000230287, RTCA, ENSG00000224616, EXTL2, SLC30A7, AC104506.1,
S1PR1, RNPC3, RNPC3-DT, PSRC1, LAMTOR5, LAMTOR5-AS1, KCNA2, DENND2D, CHIAP2, RAP1A, ST7L, CAPZA1, MAGI3, PTPN22, HIPK1, ENSG00000233730, MIR548AC, CD58, NBPF8, EMBP1, AL592494.2, RNVU1-2A, RNVU1-14, AC245014.3, POLR3C,
RNF115, LIX1L-AS1, RBM8A, ENSG00000280778, RNVU1-6, ENSG00000233396, AC239799.2, CHD1L, RNVU1-7, RNVU1-27, PDE4DIP, ENSG00000206828, LINC00869, BOLA1, H2AC20, H2AC21, H2BC21, ANP32E, ENSG00000203804, ENSG00000289457, RN7SL473P, MCL1, LOC107985203, PRUNE1, MINDY1,
TIPE2, ZNF687, ZNF687-AS1, RFX5, RFX5-AS1, S100A9, CHTOP, ENSG00000271853, AL162258.2, SNAPIN, DENND4B, ENSG00000289935, SLC39A1, CREB3L4, AL358472.3, JTB, JTB-DT, ENSG00000285779, NUP210L, TPM3, HAX1, ADAR, SHC1, CKS1B, MUC1,
THBS3, MTX1, ENSG00000203761, LMNA, SLC25A44, TMEM79, SMG5, MRPL24, SH2D2A, PYHIN1, IFI16, AIM2, SLAMF8, PIGM, IGSF8, CD48, ARHGAP30, DEDD, PPOX, ENSG00000290115, ENSG00000289141, NUF2, RGS5, LOC127814295, AL356441.1,
TADA1, MPZL1, SCYL3, PRRC2C, VAMP4, PIGC, FASLG, TNFSF4, MRPS14, Y_RNA, COP1, ENSG00000236021, TOR3A, ABL2, AXDND1, MR1, GLUL, RGS16, TSEN15, RNF2, TPR, ODR4, RO60, UCHL5, CDC73,
DENND1B, PTPRC, KIF14, DDX59, DDX59-AS1, ENSG00000228288, AC098934.4, ENSG00000288925, LAX1, ZC3H11A, ZBED6, PPP1R15B, ENSG00000288934, NUAK2, ELK4, RAB29, AC119673.1, RASSF5, EIF2D, C4BPB, CD46, HSD11B1, C1orf74, LINC00467, ENSG00000287033,
DTL, INTS7, PPP2R5A, AC092803.1, AC092803.4, BATF3, TP53BP2, ENSG00000288999, DEGS1, TMEM63A, ENSG00000270598, ITPKB-IT1, LOC124904535, TTC13, ARV1, FAM89A, ENSG00000229228, DISC1, LINC01132, LINC02961, ARID4B, GGPS1, TBCE, ENSG00000229291, LGALS8,
LGALS8-AS1, HEATR1, GREM2, SDCCAG8, CEP170, HNRNPU, BX323046.1, ZNF670-ZNF695, ZNF670, ENSG00000290683, OR2AJ1, ZNF672, ENSG00000233021, GTPBP4, AL359878.1, ENSG00000289994, ENSG00000229672, AL513303.1, RNU6-163P, TASOR2, IL2RA, RPL32P23, PRKCQ-AS1, SFMBT2, RPSAP7,
FAM171A1, VIM, NSUN6, DNAJC1, LOC124902392, KIAA1217, ARHGAP21, APBB1IP, PDSS1, SELENOOLP, ENSG00000279212, WAC, ENSG00000254635, SVIL, LOC105376478, ENSG00000289898, ENSG00000289412, KIF5B, HNRNPF, SNORD3J, DEPP1, ENSG00000275312, ZFAND4, CSTF2T, ENSG00000180221,
UBE2D1, ARID5B, EGR2, REEP3, CTNNA3, DDX21, SRGN, VPS26A, SUPV3L1, HK1, PPA1, EIF4EBP2, VSIR, ENSG00000231471, PPP3CB, PPP3CB-AS1, USP54, SEC24C, LOC124902453, CHCHD1, ENSG00000288823, NDST2, ENSG00000272916, C10orf55, POLR3A,
PPIF, PRXL2A, TSPAN14, ENSG00000226659, ENSG00000278333, AL844892.2, GLUD1, SHLD2, STAMBPL1, FAS, ACTA2, ENSG00000275693, CH25H, IFIT3, CPEB3, MARCHF5, RNA5SP323, PLCE1, ENTPD1-AS1, ZNF518A, AC021037.1, C10orf62, R3HCC1L, HPS1, HPS1-AS1,
ENSG00000289758, NDUFB8, ENSG00000255339, NOLC1, GBF1, NFKB2, ENSG00000166272, NT5C2, SH3PXD2A-AS1, SFR1, CFAP43, ENSG00000228261, ITPRIP, MXI1, PDCD4, ENSG00000203497, SHOC2, BBIP1, CASP7, EIF3A, ENSG00000289126, PRDX3, MCMBP, WDR11, WDR11-DT,
PLEKHA1, LINC01163, STK32C, SIRT3, PSMD13, AC136475.3, PGGHG, IFITM1, PTDSS2, PHRF1, IRF7, RPLP2, CHID1, ENSG00000230980, TSSC4, TRPM5, PHLDA2, CARS1, AC108448.3, NUP98, PGAP2, TRIM21, ENSG00000291144, TRIM22, SMPD1,
TAF10, ENSG00000291143, PPFIBP2, SYT9-AS1, WEE1, SWAP70, AMPD3, CTR9, ZBED5, ZBED5-AS1, BMAL1, ENSG00000290083, BTBD10, AC021269.3, LINC02683, PSMA1, ENSG00000256206, LDHA, TSG101, ENSG00000289499, UEVLD, MRGPRX2, E2F8, NAV2, ENSG00000270607,
SVIP, AC006299.1, PAX6, ENSG00000281880, ENSG00000285283, C11orf91, ENSG00000255161, EHF, TRIM44, PRR5L, TTC17, AC087276.2, C11orf96, SLC35C1, ATG13, HARBI1, DDB2, ZDHHC5, SELENOH, ENSG00000254732, FAM111A, TMEM109, TMEM109-DT, CD6, TKFC,
DDB1, TMEM138, CYB561A3, TMEM216, CPSF7, SDHAF2, ENSG00000256591, INCENP, AP002793.1, TUT1, ENSG00000255508, MTA2, ROM1, EML3, B3GAT3, SNORA57, CSKMT, ENSG00000255432, C11orf98, BSCL2, SLC3A2, PLAAT4, COX8A, ENSG00000256100, STIP1,
TRPT1, NUDT22, FKBP2, LOC114841035, ESRRA, RASGRP2, SF1, ENSG00000269038, EHD1, RPS16P6, VPS51, ZNHIT2, AP003068.3, ENSG00000278952, FRMD8, ENSG00000290057, NEAT1, MALAT1, LTBP3, ZNRD2, ENSG00000260233, CFL1, FOSL1, BANF1, EIF1AD,
AP001107.3, ENSG00000289560, BRMS1, ENSG00000254596, KDM2A, POLD4, AP003419.2, PITPNM1, NUDT8, ENSG00000260877, CTTN, ENSG00000246889, ANAPC15, PAAF1, COA4, C2CD3, PPME1, PGM2L1, AP001085.1, MIR548AL, LRRC32, INTS4, ALG8, KCTD21-AS1, USP35,
KCTD21, DLG2, TMEM126B, EED, ENSG00000288809, CTSC, LOC101929174, CHORDC1, ENSG00000280367, SMCO4, TAF1D, BKGD, ENSG00000284057, MED17, PANX1, FAM76B, CEP57, YAP1, BIRC3, BIRC2, ENSG00000288833, TMEM123, TMEM123-DT, CASP4, POGLUT3,
PIH1D2, NKAPD1, RNU6-1107P, USP28, RBM7, C11orf71, ENSG00000255663, CEP164, AP000892.1, CD3D, DDX6, AP004609.3, ENSG00000254621, RPS25, TRAPPC4, ENSG00000283704, VPS11, LOC124902769, H2AX, DPAGT1, ENSG00000289124, HINFP, CBL, SC5D, ENSG00000289391,
GRAMD1B, MIR4493, VWA5A, FYRD1, SPA17, SIAE, DDX25, PUS3, ENSG00000289093, ENSG00000289936, FLI1, ZBTB44, AP000911.1, VPS26B, NCAPD3, GLB1L3, ENSG00000289399, KDM5A, CCDC77, NINJ2, RAD52, ENSG00000246627, SCNN1A, CD27, ING4,
AC125494.1, ZNF384, ENSG00000289303, COPS7A, AC125494.3, ENSG00000288814, MLF2, U47924.3, LPCAT3, C1RL, C1RL-AS1, C3AR1, NECAP1, ENSG00000279865, LOC105369728, ENSG00000291107, KLRD1, KLRK1-AS1, LINC02366, ETV6, MANSC1, ENSG00000290048, AC008115.1, APOLD1, EMP1,
H2AJ, PTPRO, AEBP2, PYROXD1, ENSG00000250166, DNAI7, ETFRF1, AC087239.1, ENSG00000289928, ITPR2, INTS13, FGFR1OP2, ENSG00000290042, AC009511.1, ENSG00000274075, ERGIC2, IPO8, AC012673.1, CAPRIN2, LINC00941, AC010198.1, SINHCAF, FLJ13224, AMN1, AMN1-AS1,
DNM1L, GXYLT1, PUS7L, IRAK4, ENSG00000273015, SCAF11, ENSG00000289046, SLC38A4-AS1, PCED1B-AS1, HDAC7, PFKM, ZNF641, AC090115.1, CCNT1, DDX23, DHH-AS1, COX14, AC074032.1, SLC11A2, KRT73-AS1, SOAT2, ENSG00000257808, PRR13, ENSG00000257379, ATF7,
ATF7-NPFF, CBX5, HNRNPA1, ENSG00000289154, PDE1B, BLOC1S1, ENSG00000258311, DGKA, IKZF4, RPS26, AC034102.3, PA2G4, ZC3H10, AC034102.6, MYL6B, NABP2, STAT2, SDR9C7, GLI1, AGAP2, MARCHF9, LINC03235, SLC16A7, USP15, MIR6125,
MON2, RXYLT1, XPOT, TBC1D30, GNS, ENSG00000288591, HELB, ENSG00000256077, DYRK2, IFNG-AS1, ENSG00000251301, NUP107, LOC100507250, RAB3IP, ZFC3H1, THAP2, TBC1D15, GLIPR1, OSBPL8, ENSG00000257526, E2F7, TMTC2, AC091214.1, ENSG00000139323, GALNT4,
ENSG00000270344, ATP2B1, ATP2B1-AS1, BTG1, ENSG00000245904, MRPL42, SOCS2, SOCS2-AS1, CRADD, TMCC3, AC008149.1, CFAP54, IKBIP, SCYL2, DEPDC4, RPL9P24, NFYB, AC089983.2, TXNRD1, APPL2, AC078874.1, TCP11L2, PRDM4, ENSG00000257221, ALKBH2,
GIT2, ENSG00000286220, ENSG00000290863, ARPC3, GPN3, FAM216A, ERP29, TMEM116, OAS2, SLC8B1, SDSL, RBM19, MAP1LC3B2, TESC, ENSG00000258285, RNF34, ORAI1, LINC01089, B3GNT4, CLIP1, SBNO1, SBNO1-AS1, MIR8072, KMT5A, ENSG00000286092,
DHX37, ENSG00000256128, EP400, EP400P1, ZNF26, ZNF84, ZNF84-DT, ZNF140, MPHOSPH8, ENSG00000226352, ZMYM5, EEF1AKMT1, LATS2, SAP18, LOC124900339, SACS, PARP4, USP12, ENSG00000230641, RASL11A, UBL3, LINC00426, ENSG00000225039, UBE2L5, HMGB1,
USPL1, ENSG00000286286, BRCA2, ZAR1L, N4BP2L1, ENSG00000234535, ENSG00000288767, RFXAP, ENSG00000215483, ENSG00000230710, MRPS31, WBP4, DGKH, ENSG00000233259, EPSTI1, DNAJC15, CCDC122, LACC1, AL512506.1, NUFIP1, GPALPP1, TPT1, ENSG00000170919, AL138963.4, SLC25A30,
ENSG00000251015, RN7SL288P, ESD, SUCLA2, MED4, RB1, PPP1R26P1, CAB39L, SETDB2, PHF11, EBPL, ENSG00000277752, ENSG00000176124, DLEU2, ENSG00000275559, ENSG00000276089, INTS6, WDFY2, ENSG00000236044, MRPS31P5, DIAPH3, BORA, MZT1, AL353660.1, RN7SKP9,
HMGB3P4, ENSG00000285448, TM9SF2, ENSG00000203441, GGACT, AL138689.2, EFNB2, ING1, MCF2L, ENSG00000235280, ENSG00000289354, LAMP1, CHAMP1, PARP2, AL355075.4, RPPH1, RNASE6, METTL17, SUPT16H, LOC107984643, CHD8, TRAJ7, LRP10, RBM23, ENSG00000237054,
PRMT5, PRMT5-DT, PSMB5, ACIN1, C14orf119, RNF31, PSME2, ENSG00000259529, IRF9, TM9SF1, ENSG00000288820, TINF2, ENSG00000289979, CIDEB, LTB4R, LTB4R2, RIPK3, GZMB, G2E3, DTD2, ENSG00000203546, NUBPL, ENSG00000257155, ARHGAP5, CFL2,
PPP2R3C, PRORP, ENSG00000258790, NFKBIA, BRMS1L, AL162311.3, FBXO33, LOC105370460, FKBP3, FANCM, DNAAF2, RN7SL2, AL627171.1, ENSG00000282885, ENSG00000214900, ENSG00000289531, SOS2, SAV1, ENSG00000289866, AL358334.1, GNG2, ENSG00000258440, ERO1A, GNPNAT1, GNPNAT1-DT,
GCH1, ENSG00000258469, KTN1, KTN1-AS1, TIMM9, KIAA0586, DHRS7, PRKCH, PRKCH-AS1, LINC03033, LINC01303, HIF1A, ENSG00000258777, WDR89, LOC105370532, SYNE2, ESR2, AL161756.1, MAX, AL355076.2, ZFYVE26, ENSG00000289626, AC004817.3, ENSG00000269945, SNORD56B,
AC004828.1, LINC02274, ZNF410, EIF2B2, ACYP1, ZC2HC1C, FOS, BATF, LINC02288, AHSA1, VIPAS39, SPTLC2, SNW1, SLIRP-OT1, CEP128, AL137230.1, KCNK13, CCDC88C, TC2N, RIN3, ASB2, DICER1, DICER1-AS1, AL133467.2, PAPOLA,
ENSG00000260806, VRK1, LINC02325, ENSG00000235785, ENSG00000289137, CYP46A1, WARS1, WDR25, RN7SKP92, ENSG00000258404, ENSG00000289049, PPP2R5C, ENSG00000259088, HSP90AA1, GPR132, LOC124903398, ATP10A, NSMCE3, ARHGAP11B, LINC02352, ARHGAP11A, ARHGAP11A-SCG5, SLC12A6, ZNF770, RASGRP1,
ENSG00000175779, LINC02915, LOC105370777, CCDC32, GCHFR, OIP5-AS1, RTF1, ITPKA, LOC105370791, TMEM87A, GANC, HAUS2, LRRC57, ENSG00000285942, TTBK2, UBR1, MAPDA, LCMT2, TP53BP1, MAP1A, ELL3, SERF2, MIR1282, CTDSPL2, ENSG00000259595,
SPG11, PATL2, TRIM69, AC051619.7, BLOC1S6, ENSG00000260170, DUT, DUT-AS1, DTWD1, FAM227B, TRPM7, LOC128092252, LYSMD2, TMOD3, AC023906.2, GNB5, ENSG00000259577, ATOSA, RAB27A, AC018926.2, LINC00926, AC025918.1, GTF2A2, BNIP2, ENSG00000259238,
ICE2, RORA-AS1, RORA, AC009560.1, LACTB, USP3, CSNK1G1, PIF1, DPP8, DENND4A, TIPIN, AAGAB, IQCH, FEM1B, ENSG00000260657, ENSG00000261423, ADPGK, LOXL1-AS1, STOML1, PML, AC090826.2, UBL7, UBL7-DT, ARID3B, CSK,
MIR4513, FAM219B, MAN2C1, ENSG00000260274, AC027243.2, SCAPER, IDH3A, ACSBG1, DNAJA4, IREB2, MORF4L1, CTSH, TLNRD1, UBE2Q2P2, BTBD1, MIR4515, ZNF592, ENSG00000285667, ENSG00000291212, AKAP13, MIR7706, HAPLN3, RLBP1, FANCI, WDR93,
PEX11A, SEMA4B, GDPGP1, CIB1, ENSG00000284626, IQGAP1, AC124248.2, RN7SL363P, UNC45A, VPS33B, VPS33B-DT, AC068831.6, ENSG00000284946, CHD2, MIR3175, MCTP2, IGF1R, ENSG00000259475, AC015660.3, SPATA41, MRPL28, RAB40C, UNKL, UQCC4, TMEM204,
IFT140, RPS2, ENSG00000255198, ENSG00000255513, SNORA78, SYNGR3, AC005606.2, ECI1, ABCA17P, TEDC2, ENSG00000260874, PRSS27, ELOB, AC092117.1, PRSS30P, FLYWCH2, LOC124900372, ZNF200, LINC00921, ENSG00000290183, IFT38, LINC01569, ENSG00000140650, TMEM186, HAPSTR1,
ATF7IP2, CIITA, PRM1, RMI2, LOC105371083, ZC3H7A, AC010654.1, RSL1D1, ENSG00000263307, MRTFB, BFAR, NTAN1, NDE1, ABCC1, SMG1, ENSG00000260352, CCP110, ACSM3, LYRM1, DCUN1D3, ERI2, SMG1P3, ENSG00000291073, EEF2K, UBFD1,
EARS2, IL21R, MAZ, AC009133.4, MVP, ENSG00000238045, CDIPT, CDIPTOSP, AC120114.2, TAOK2, TBX6, CORO1A, ENSG00000261416, DCTPP1, SEPHS2, ZNF747, ZNF747-DT, ENSG00000261459, ZNF764, ZNF688, AC002310.2, ZNF689, ENSG00000289491, FBRS, ENSG00000280211,
HSD3B7, ZNF668, PYCARD, PYCARD-AS1, ITGAX, ZNF843, ARMC5, AC026471.1, AC074050.2, CLUHP3, ZNF267, HDIP1, ABCC11, AC007610.2, LOC124903770, NKD1, NOD2, ENSG00000287909, AC026461.3, MT1IP, NLRC5, CFAP69P1, CCDC102A, AC092118.2, TK2,
CKLF, CKLF-CMTM1, TRADD, FBXL8, FHOD1, ATP6V0D1, ATP6V0D1-DT, DPEP2, NFATC3, AC020978.4, SLC7A6, SNTB2, CMTR2, LOC102723786, AC009097.4, DHX38, TXNL4B, CFDP1, AC009163.7, KARS1, ENSG00000166848, ENSG00000287194, WWOX, AC027279.1, ENSG00000260479,
C16orf46, ENSG00000245059, AC099524.1, ENSG00000289733, ENSG00000261471, IRF8, ENSG00000268804, ZCCHC14, BANP, AC134312.3, AC134312.4, RNF166, AC135782.3, ANKRD11, ZNF276, TUBB3, AC092143.2, CRK, INPP5K, PITPNA-AS1, WDR81, MIR22HG, RPA1, SMYD4, HIC1,
ENSG00000279040, RAP1GAP2, PELP1, PELP1-DT, ARRB2, KIF1C, INCA1, ZNF232, ZNF232-AS1, DERL2, MIS12, RNASEK-C17orf49, BACC1, SLC16A13, PHF23, ACAP1, NLGN2, TMEM256, ENSG00000262481, FGF11, AC113189.1, ZBTB4, ENSG00000181222, PER1, VAMP2,
TMEM107, ENSG00000266824, ENSG00000278864, SMCR8, TOP3A, AKAP10, SPECC1, AC233702.7, LOC124903956, WSB1, MIR4522, KSR1, NLK, TNFAIP1, IFT20, SARM1, BLTP2, NEK8, AC010761.6, NUFIP2, GIT1, SSH2, AC023389.1, NSRP1, AC104984.2,
hsa-mir-423, MIR423, MIR3184, CPD, NF1, ENSG00000265118, UTP6, ENSG00000277511, LOC105371734, H2BN1, AC004223.2, ENSG00000266981, SLFN5, AC022916.1, ENSG00000289211, SLFN11, SLFN12, SLFN13, SLFN12L, AATF, MIR4734, AC006449.6, STARD3, ORMDL3, PSMD3,
CCR7, ENSG00000279775, KRTAP16-1, ENSG00000278954, CNP, STAT3, HSD17B1-AS1, COASY, MLX, BECN1, PSME3, MIR6781, AARSD1, IFI35, LOC124904138, DHX8, WHSC1L2P, MAP3K14, ARHGAP27, ENSG00000262879, EFCAB13, ENSG00000263293, SKAP1-AS2, HOXB4, ATP5MC1,
H1-9P, RSAD1, TOB1, TOB1-AS1, NME1-NME2, NME1, NME2, NOG, SRSF1, ENSG00000266086, ENSG00000279069, TSPOAP1-AS1, ENSG00000290039, VMP1, PTRH2, RNFT1, RNFT1-DT, USP32, TANC2, AC005972.3, CYB561, ENSG00000270587, LIMD2, STRADA, CCDC47,
DDX42, PRR29, ICAM2, POLG2, DDX5, MIR6080, HELZ, ENSG00000266473, C17orf58, ABCA5, MAP2K6, VCF1, MTNAP1, CD300LD, FDXR, ATP5PD, KCTD2, JPT1, SLC25A19, ENSG00000228007, GALK1, H3-3B, FBF1, UBALD2, PRPSAP1,
ST6GALNAC1, RNU6-97P, MGAT5B, SEC14L1, SEPTIN9, AC111182.1, LOC112268198, AC111170.1, TMC8, SOCS3, SOCS3-DT, ENSG00000289922, CANT1, C1QTNF1, EIF4A3, ENSG00000279259, SLC26A11, SGSH, AC110285.5, FAAP100, NPLOC4, TSPAN10, HGS, ARL16, ARHGDIA,
ASPSCR1, LRRC45, CENPX, AC129510.1, SLC16A3, CSNK1D, ENSG00000287737, CYBC1, AC132938.6, METRNL, ENSG00000288807, TGIF1, ENSG00000177337, NDUFV2, ENSG00000265257, ENSG00000288939, ANKRD12, NDUFV2-AS1, RALBP1, MPPE1, AP001269.4, AP005482.2, PTPN2, SEH1L, LDLRAD4,
AP005131.2, ESCO1, GATA6, GATA6-AS1, RMC1, NPC1, TTC39C, TTC39C-AS1, SS18, TRAPPC8, RNF125, ENSG00000263917, ZNF397, ZSCAN30, ZNF271P, AC011815.1, ZNF24, RMP24, ENSG00000278986, EPG5, IER3IP1, ENSG00000267228, ENSG00000267764, AC044840.1, SMAD4,
ENSG00000289868, MBD2, POLI, ENSG00000277324, LOC124900406, LMAN1, ENSG00000267487, ZCCHC2, BCL2, KDSR, KDSR-DT, TMX3, CYB5A, AC090398.2, CNDP2, ZNF407, AC015819.2, ATP9B, SLC66A2, AC010641.2, BSG, ENSG00000267751, ARID3A, ARHGAP45, SBNO2,
ENSG00000267736, MIDN, ENSG00000288704, DAZAP1, MKNK2, GADD45B, ENSG00000105694, GNA15-DT, S1PR4, ENSG00000289471, TMIGD2, HDGFL2, AC011498.1, FEM1A, AC005523.1, SLC25A23, SH2D3A, VAV1, RETN, MAP2K7, AC010336.1, AC022146.2, RAB11B, MIR4999, RAB11B-AS1,
ZNF558, MBD3L1, AC008734.2, ZNF562, PPAN, PPAN-P2RY11, P2RY11, AC011511.3, ICAM1, KRI1, SLC44A2, QTRT1, LDLR, PRKCSH, ODAD3, DHPS, ENSG00000285589, RTBDN, MIR27A, MIR23A, MIR24-2, ENSG00000141858, ASF1B, ADGRL1-AS1, ENSG00000266913,
ADGRE5, PKN1, GIPC1, DNAJB1, BRD4, LOC124904643, TPM4, ENSG00000269243, FAM32A, AP1M1, AC020911.3, CHERP, AC008764.6, AC008764.7, ENSG00000279748, MYO9B, HAUS8, MRPL34, BST2, BISPR, MVB12A, AC010319.3, NIBAN3, COLGALT1, JAK3
